Relations of Homo sapiens HOXB5 in MSigDB transcription factor motif sets, through Pathway Commons

HOXB5 has its expression controlled by ALX1; ARNT; CREB1; ESRRA; FOXO4; GATA1; GFI1; HOXA5; HSF1; LEF1; MAX; MAZ; MECOM; MEF2A; MYB; MYC; NF1; NHLH1; NKX2-1; NR3C1; PAX2; PAX8; PDX1; POU1F1; POU2F1.
HOXB5 has its expression controlled by REPIN1; RUNX1; RUNX2; SOX5; SREBF1; SRF; SRY; TBP; TCF3; TFAP4; TRAF4; XBP1.